microRNA set: CYP1B1
Species: Homo sapiens
Database: miEAA, miRTarBase mature

microRNAs (37):
hsa-miR-6509-3p, hsa-miR-6885-3p, hsa-miR-6506-5p, hsa-miR-4314, hsa-miR-513a-5p, hsa-miR-204-3p, hsa-miR-548e-5p, hsa-miR-208a-5p, hsa-miR-221-3p, hsa-miR-148b-5p, hsa-miR-148a-5p, hsa-miR-4298, hsa-miR-3192-5p, hsa-miR-141-3p, hsa-miR-6874-3p, hsa-miR-3976, hsa-miR-181a-2-3p, hsa-miR-27a-3p, hsa-miR-3148, hsa-miR-200a-3p, hsa-miR-619-5p, hsa-miR-6830-3p, hsa-miR-627-3p, hsa-miR-340-5p, hsa-miR-27b-3p,
hsa-miR-6760-3p, hsa-miR-124-3p, hsa-miR-208b-5p, hsa-miR-187-5p, hsa-miR-6768-3p, hsa-miR-1302, hsa-miR-5007-5p, hsa-miR-511-5p, hsa-miR-4646-5p, hsa-miR-200c-5p, hsa-miR-548an, hsa-miR-4484
